SLBP independent Processing of Histone Pre-mRNAs
Homo sapiens, Harmonizome dataset Reactome Pathways 2024

Link: https://reactome.org/PathwayBrowser/#/R-HSA-111367
Set type: pathway
Association: protein-pathway associations from curated pathways
Measurement: association by literature curation

Genes (10):
LSM10, LSM11, NCBP1, NCBP2, SNRPB, SNRPD3, SNRPE, SNRPF, SNRPG, ZNF473
